Compounds and their targets, Probes & Drugs
Organism: Homo sapiens
Each line gives the genes, then the name.

PA (cellular pActivity 4.78) -> PD243349
PA (inhibitor; biochemical pActivity 6.28; drug target) -> Baloxavir marboxil
PA45-A (inhibitor; covalent) -> PD193191
PA45-A (inhibitor; covalent) -> PD193208
PADI1 (inhibitor; biochemical pActivity 5.85); PADI4 (inhibitor; covalent; biochemical pActivity 5.72) -> o-F-amidine
PADI2 (biochemical pActivity 4.22; cellular pActivity 4.22) -> KP-302
PADI2 (cellular pActivity 4.69); PADI4 (inhibitor; covalent) -> PD194864
PADI2 (cellular pActivity 5.32) -> AFM32a (hydrochloride)
PADI2 (cellular pActivity 5.52) -> BB-Cl-Amidine
PADI2 (cellular pActivity 5.71); PADI4 (inhibitor; covalent) -> AFM-30a (hydrochloride)
PADI2 (inhibitor; biochemical pActivity 6.45; cellular pActivity 5.52) -> PF-3166
PADI3 (inhibitor); PADI4 (inhibitor) -> PMID25742366C14b
PADI4 (biochemical pActivity 4.94) -> SBI-0640756
PADI4 (biochemical pActivity 4.94); ASAH1 (biochemical pActivity 4.4) -> ceranib-2
PADI4 (biochemical pActivity 6.95) -> GSK106
PADI4 (biochemical pActivity 7.0) -> GSK199 analog (hydrochloride)
PADI4 (biochemical pActivity 7.01) -> BMS-P5
PADI4 (inhibitor; biochemical pActivity 6.91) -> JBI-589
PADI4 (inhibitor; covalent) -> PD194027
PADI4 (inhibitor; covalent) -> PD194398
PADI4 (inhibitor; covalent) -> PD194866
PADI4 (inhibitor; covalent) -> PD194958
PADI6 (biochemical pActivity 4.9) -> PD022138
PAFA (biochemical pActivity 4.75); RARB (cellular pActivity 6.7) -> ADAROTENE
PAFAH1B2 (covalent; biochemical pActivity 4.2) -> PD138504
PAFAH1B2 (covalent; biochemical pActivity 4.22) -> PD138510
PAFAH1B2 (covalent; biochemical pActivity 4.8) -> PD138506
PAFAH1B2 (covalent; biochemical pActivity 5.15) -> PD138508
PAFAH1B2 (covalent; biochemical pActivity 5.3) -> PD138503
PAFAH1B2 (covalent; biochemical pActivity 5.3; cellular pActivity 5.52) -> PD138507
PAFAH1B2 (covalent; biochemical pActivity 5.4) -> PD138509
PAFAH1B2 (covalent; biochemical pActivity 5.52) -> PD138505
PAGA (cellular pActivity 5.76) -> PD096094
PAGA (cross-linking agent; covalent) -> PD194063
PAH (biochemical pActivity 4.39) -> Tetrahydrobiopterin
PAH (inhibitor) -> alpha-methylphenylalanine
PAK1 (allosteric modulator; biochemical pActivity 6.63) -> BJG-05-039
PAK1 (biochemical pActivity 7.54) -> NVS-PAK1-C
PAK1 (biochemical pActivity 7.75; cellular pActivity 8.0); PAK2 (cellular pActivity 5.96) -> PD128518
PAK1 (biochemical pActivity 8.3; cellular pActivity 7.07); AURKA (biochemical pActivity 8.28); PAK4 (biochemical pActivity 6.26) -> PD128430
